centriolar
Homo sapiens, Harmonizome dataset GeneRIF Biological Term Annotations

Set type: biological term
Association: gene-biological term associations from literature-supported statements describing functions of genes
Measurement: association by literature curation

Genes (16):
- CCP110 (centriolar coiled-coil protein 110)
- CDK5 (cyclin dependent kinase 5)
- CEP290 (centrosomal protein 290)
- CEP43 (centrosomal protein 43)
- KIAA0586 (KIAA0586)
- KIF24 (kinesin family member 24)
- LGALS3BP (galectin 3 binding protein)
- NEK2 (NIMA related kinase 2)
- NEURL4 (neuralized E3 ubiquitin protein ligase 4)
- ODF2 (outer dense fiber of sperm tails 2)
- OFD1 (OFD1 centriole and centriolar satellite protein)
- PCM1 (pericentriolar material 1)
- PIBF1 (progesterone immunomodulatory binding factor 1)
- RBM14 (RNA binding motif protein 14)
- SASS6 (SAS-6 centriolar assembly protein)
- SSX2IP (SSX family member 2 interacting protein)
